Organism: Homo sapiens
Source: Enrichr library PFOCR Pathways 2023
Set type: genes read from a pathway figure of a published paper
Resource: https://pfocr.wikipathways.org/

Genes (9):
ETF1 ATG14 PTEN LAMP1 TSC2 LAMP2 TFEB TSC1 RHEB

Gene set: PMC5695117 F8
Study: PMC5695117
